Regulator: mmu-miR-193a-3p
Species: Mus musculus
Database: RegNetwork

Targets (247):
Jade2, Zyx, Wdr27, Mtus2, Slc39a5, Irf2bpl, Etv6, Sys1, Dele1, Onecut2, Trp53, Fbxo44, Arhgap17, Son, Rbfox1, Caprin1, Grn, Med14, Aqp5, Crtc2, Psg21, Nags, Atg2a, Celsr2, Tgfb2,
Uvrag, Cadm1, Tbl1xr1, Pde4b, Catsper4, Pik3ip1, Sohlh2, Tpm2, Faf1, Lamp2, Calb1, Wdr82, Stmn1, Neo1, Siah1a, Tmem183a, Bnc2, Stx16, Ubp1, Psg27, Nup160, Cdc50a, BC024479, Avpi1, Srsf6,
Cebpzos, Sox30, Pten, Rab27a, Icmt, Grik3, Gatad2a, Ephb1, Dusp7, Klhl14, Hgf, Pigp, Psg22, Slc24a2, Lrrc8a, Krt12, Raet1d, Tex24, Igf2bp3, Marcksl1, Pde10a, Kcnj2, Zswim3, Cib1, Sphk2,
Cytl1, Kxd1, Itsn1, Usp8, Ap2b1, Rabl2, 4933439C10Rik, Pml, Dhrs13, Mapk10, Tspyl5, Map1a, Timm8a1, Tcf4, Ttbk1, Fgf1, A630012P03Rik, Dcaf10, Me3, Fhdc1, Prr14l, Ubap2, Adgrd1, Tmc1, Diras2,
Ldoc1, Abl2, Peds1, Rnf20, Spdya, Gba2, Pikfyve, Dnaja1, D430041D05Rik, Spryd4, Ank3, Smim45, Pomp, Wt1, Gpam, 6030498E09Rik, Taok1, Simc1, Lrrc57, Wdfy3, Nck2, Rnf222, 1110004F10Rik, Lamc1, Faim2,
4930503L19Rik, Stx5a, Ilf3, Cnot6, Lamc2, Arid3b, Knstrn, Tulp4, Vps33b, Rsf1, Map1lc3a, Emc4, Polr1b, Ctdspl2, Mllt6, Zfp706, Vrtn, Dapk1, Pcnx1, Dnajc13, Nfasc, Fam229b, Usp3, Dnajc7, Edc4,
Alpl, Sec24d, Spata7, Ccdc28a, Tnrc6b, Cnbp, Tgfbr3, Zfp185, Gfra3, Luzp2, Ing5, Kcnc4, Pla2r1, Zhx3, Lmcd1, Tesmin, Ccdc88b, Nyap1, Dpy19l3, Timm8b, Plxnc1, St6galnac3, Snta1, Ca2, Cysltr1,
Calm1, Gpx7, Maf1, Galnt16, Mbtd1, Camta1, Selenon, Bud13, Baz2a, Plagl2, Phc3, Fgf17, Elf4, 1700037C18Rik, Kmt2a, Padi6, Il10, Fam78b, Arhgef12, Mycn, Cds2, Magee1, Ern1, Zfp212, Slc10a6,
Ap2m1, Tll1, Hoxd13, Kit, Dio2, Csdc2, Grb7, Thap11, Dennd2c, Etv1, Dixdc1, Ip6k2, Pigh, Coq5, Fli1, Abcb8, Ppp2r5c, Plekhm3, Hnrnpul2, Dcaf7, Ywhaz, Fbxw2, Brpf1, Ddx25, Gls2,
Pxylp1, Heg1, Sdhaf1, Klhdc8b, Abca1, Ppp2r5a, Zfp365, Slc43a2, Zic3, Ankfy1, Ino80d, Chd1l, Cabcoco1, Snx27, Npas4, Flrt3, Phactr1, Dip2c, Abcc3, Runx1t1, Cyp27a1, Nufip2
